# protein geranylgeranylation

Organism: Dictyostelium discoideum
Source: Gene Ontology annotations
Aspect: biological process
Evidence codes: ISS sequence or structural similarity

The covalent attachment of a geranylgeranyl group to a protein.

Genes annotated directly (5):
- DDB_G0280143 (Rab escort protein): acts upstream of or within, ISS
- fntA (protein farnesyltransferase/geranylgeranyltransferase type I alpha subunit): involved in, ISS
- rabggtb (Rab geranylgeranyltransferase beta subunit): acts upstream of or within, ISS | involved in, ISS
- DDB_G0269726 (hypothetical protein): involved in, ISS
- rabggta (Rab geranylgeranyltransferase alpha subunit): acts upstream of or within, ISS | involved in, ISS

Identifier: GO:0018344
Synonyms: protein amino acid geranylgeranylation
Parent terms: is a protein prenylation
